# METHYPRYLON

Organism: Homo sapiens
Source: Probes & Drugs

Targets (16):
- GABRA3 (gamma-aminobutyric acid type A receptor subunit alpha3): positive allosteric modulator; drug target
- GABRB2 (gamma-aminobutyric acid type A receptor subunit beta2): positive allosteric modulator; drug target
- GABRB1 (gamma-aminobutyric acid type A receptor subunit beta1): positive allosteric modulator; drug target
- GABRE (gamma-aminobutyric acid type A receptor subunit epsilon): positive allosteric modulator; drug target
- GABRA2 (gamma-aminobutyric acid type A receptor subunit alpha2): positive allosteric modulator; drug target
- GABRQ (gamma-aminobutyric acid type A receptor subunit theta): positive allosteric modulator; drug target
- GABRA1 (gamma-aminobutyric acid type A receptor subunit alpha1): positive allosteric modulator; drug target
- GABRG3 (gamma-aminobutyric acid type A receptor subunit gamma3): positive allosteric modulator; drug target
- GABRA4 (gamma-aminobutyric acid type A receptor subunit alpha4): positive allosteric modulator; drug target
- GABRD (gamma-aminobutyric acid type A receptor subunit delta): positive allosteric modulator; drug target
- GABRP (gamma-aminobutyric acid type A receptor subunit pi): positive allosteric modulator; drug target
- GABRA5 (gamma-aminobutyric acid type A receptor subunit alpha5): positive allosteric modulator; drug target
- GABRG1 (gamma-aminobutyric acid type A receptor subunit gamma1): positive allosteric modulator; drug target
- GABRG2 (gamma-aminobutyric acid type A receptor subunit gamma2): positive allosteric modulator; drug target
- GABRA6 (gamma-aminobutyric acid type A receptor subunit alpha6): positive allosteric modulator; drug target
- GABRB3 (gamma-aminobutyric acid type A receptor subunit beta3): positive allosteric modulator; drug target
